Organism: Mus musculus
Source: Gene Ontology annotations
Aspect: molecular function
Evidence codes: IBA biological aspect of ancestor; IEA electronic annotation; IPI physical interaction; ISO sequence orthology; ISS sequence or structural similarity; TAS traceable author statement

Genes annotated directly (7):
- Clcf1 (cardiotrophin-like cytokine factor 1): contributes to, TAS PMID:14523086; ISS; IEA; ISO | enables, ISO
- Cntf: enables, IEA; IBA; ISO
- Crlf1 (cytokine receptor-like factor 1): contributes to, TAS PMID:14523086; IEA; ISO
- Ctf2 (cardiotrophin 2): enables, IPI with Cntfr (has input Cntfr) PMID:15051883
- Il6st (interleukin 6 signal transducer): enables, IEA; ISO
- Lifr (LIF receptor alpha): enables, IBA; IEA; ISO
- Osmr (oncostatin M receptor): enables, IBA

GO term: ciliary neurotrophic factor receptor binding
Binding to a ciliary neurotrophic factor receptor.
Identifier: GO:0005127
Parent terms: is a cytokine receptor binding
